Organism: Homo sapiens
Source: miEAA, GO Annotations indirect mature

microRNAs (609):
hsa-miR-5590-3p hsa-miR-539-5p hsa-miR-574-5p hsa-miR-515-3p hsa-miR-4283 hsa-miR-548at-3p hsa-miR-510-3p hsa-miR-4689 hsa-miR-1260a hsa-miR-548ap-3p hsa-miR-5583-3p hsa-miR-3187-3p hsa-miR-23b-3p hsa-miR-15a-5p hsa-miR-4671-3p hsa-miR-6817-3p hsa-miR-3136-5p hsa-miR-22-5p hsa-miR-501-5p hsa-miR-208b-3p hsa-miR-18a-5p hsa-miR-218-5p hsa-miR-106b-5p hsa-miR-4781-3p hsa-miR-4701-3p
hsa-miR-3163 hsa-miR-575 hsa-miR-4422 hsa-miR-1303 hsa-miR-4434 hsa-miR-3161 hsa-miR-92a-3p hsa-miR-224-5p hsa-miR-6801-5p hsa-miR-6812-3p hsa-miR-4477a hsa-miR-4643 hsa-miR-4650-5p hsa-miR-548e-5p hsa-miR-199b-3p hsa-miR-155-5p hsa-miR-106a-5p hsa-miR-520d-3p hsa-miR-6736-5p hsa-miR-3663-5p hsa-miR-544a hsa-miR-4753-5p hsa-miR-627-3p hsa-miR-6727-3p hsa-miR-10a-5p
hsa-miR-6866-5p hsa-miR-1178-3p hsa-miR-361-5p hsa-miR-661 hsa-miR-4446-5p hsa-miR-4517 hsa-miR-34b-5p hsa-miR-367-5p hsa-miR-20a-3p hsa-miR-652-3p hsa-miR-3941 hsa-miR-520e-3p hsa-miR-6743-5p hsa-miR-6770-5p hsa-miR-548f-5p hsa-miR-1825 hsa-miR-1277-5p hsa-miR-3973 hsa-miR-138-2-3p hsa-miR-500a-5p hsa-miR-497-5p hsa-miR-3606-3p hsa-let-7b-5p hsa-miR-5699-5p hsa-miR-153-5p
hsa-miR-6739-3p hsa-miR-1184 hsa-miR-330-3p hsa-miR-122-5p hsa-miR-4801 hsa-miR-548t-5p hsa-miR-302a-3p hsa-miR-328-3p hsa-miR-373-3p hsa-miR-296-5p hsa-miR-520d-5p hsa-miR-603 hsa-miR-3664-3p hsa-miR-555 hsa-miR-4486 hsa-miR-520c-3p hsa-miR-3189-5p hsa-miR-20a-5p hsa-miR-4677-5p hsa-miR-627-5p hsa-miR-198 hsa-miR-548aa hsa-miR-4282 hsa-miR-17-5p hsa-miR-340-5p
hsa-miR-200a-3p hsa-miR-6734-3p hsa-miR-4495 hsa-miR-4722-3p hsa-miR-4439 hsa-miR-371a-5p hsa-miR-6873-3p hsa-miR-3612 hsa-miR-32-3p hsa-miR-6821-3p hsa-miR-148b-3p hsa-miR-622 hsa-miR-4311 hsa-miR-6512-3p hsa-miR-548az-5p hsa-miR-4698 hsa-miR-499b-3p hsa-miR-484 hsa-miR-4710 hsa-miR-34c-3p hsa-miR-3150b-3p hsa-miR-208a-3p hsa-miR-493-5p hsa-miR-222-3p hsa-miR-3155a
hsa-miR-124-3p hsa-miR-1227-5p hsa-miR-1205 hsa-miR-4763-3p hsa-miR-6738-3p hsa-miR-3190-5p hsa-miR-4793-3p hsa-miR-3611 hsa-let-7a-2-3p hsa-miR-125b-5p hsa-miR-3926 hsa-miR-190a-3p hsa-miR-3916 hsa-miR-1299 hsa-miR-139-5p hsa-miR-6499-3p hsa-miR-573 hsa-miR-1972 hsa-miR-1468-3p hsa-miR-520b-3p hsa-miR-100-3p hsa-miR-548at-5p hsa-miR-186-5p hsa-miR-302a-5p hsa-miR-607
hsa-miR-141-3p hsa-miR-1264 hsa-miR-6740-3p hsa-miR-369-5p hsa-miR-551b-5p hsa-miR-214-5p hsa-let-7c-3p hsa-miR-4287 hsa-miR-5583-5p hsa-miR-181b-3p hsa-miR-6813-5p hsa-miR-584-5p hsa-miR-513c-3p hsa-miR-122b-3p hsa-miR-152-3p hsa-miR-619-3p hsa-miR-5006-3p hsa-miR-1273c hsa-miR-5587-5p hsa-miR-580-5p hsa-miR-1976 hsa-miR-653-3p hsa-miR-95-5p hsa-miR-6794-5p hsa-miR-657
hsa-miR-519a-3p hsa-miR-516b-5p hsa-miR-612 hsa-miR-4652-5p hsa-miR-4802-3p hsa-miR-376a-2-5p hsa-miR-5582-5p hsa-miR-376a-5p hsa-miR-633 hsa-miR-6796-3p hsa-miR-877-5p hsa-miR-329-3p hsa-miR-6508-3p hsa-miR-615-3p hsa-miR-5693 hsa-miR-1301-3p hsa-miR-4436b-5p hsa-miR-7844-5p hsa-miR-99a-3p hsa-miR-373-5p hsa-miR-548aj-5p hsa-miR-6506-5p hsa-miR-3119 hsa-miR-19b-3p hsa-miR-2682-5p
hsa-miR-503-5p hsa-miR-4469 hsa-miR-1229-5p hsa-miR-924 hsa-miR-4701-5p hsa-miR-3529-3p hsa-miR-22-3p hsa-miR-454-3p hsa-miR-2116-5p hsa-miR-301a-3p hsa-miR-939-3p hsa-miR-5189-5p hsa-miR-4430 hsa-miR-5094 hsa-miR-744-3p hsa-miR-1266-5p hsa-miR-6795-5p hsa-miR-6832-3p hsa-miR-3679-3p hsa-miR-548ao-5p hsa-miR-548d-3p hsa-miR-1262 hsa-miR-4272 hsa-miR-6824-3p hsa-miR-3140-3p
hsa-miR-3125 hsa-miR-296-3p hsa-miR-6860 hsa-miR-372-5p hsa-miR-7156-5p hsa-miR-7157-5p hsa-miR-204-3p hsa-miR-6128 hsa-miR-8485 hsa-miR-4738-3p hsa-miR-4685-3p hsa-miR-6848-3p hsa-miR-33a-5p hsa-miR-511-5p hsa-miR-3156-3p hsa-miR-29c-3p hsa-miR-561-3p hsa-miR-6784-3p hsa-miR-18a-3p hsa-miR-1267 hsa-miR-495-3p hsa-miR-6885-3p hsa-miR-10b-5p hsa-miR-374a-3p hsa-miR-214-3p
hsa-miR-646 hsa-miR-188-3p hsa-miR-4306 hsa-miR-548aw hsa-miR-26a-1-3p hsa-miR-7157-3p hsa-miR-590-3p hsa-miR-208a-5p hsa-miR-802 hsa-miR-449c-5p hsa-miR-3156-5p hsa-miR-511-3p hsa-miR-6715a-3p hsa-miR-1260b hsa-miR-5703 hsa-miR-377-3p hsa-miR-6737-3p hsa-miR-4516 hsa-miR-1913 hsa-miR-3924 hsa-let-7d-3p hsa-miR-5698 hsa-miR-6845-5p hsa-miR-99b-3p hsa-miR-4694-3p
hsa-miR-93-5p hsa-miR-4649-5p hsa-miR-4252 hsa-miR-764 hsa-miR-6859-3p hsa-miR-143-5p hsa-miR-6890-5p hsa-miR-4795-5p hsa-miR-8070 hsa-miR-548c-3p hsa-miR-4755-3p hsa-miR-489-3p hsa-miR-3129-5p hsa-miR-375-3p hsa-miR-4428 hsa-miR-4278 hsa-miR-889-3p hsa-miR-17-3p hsa-miR-520a-3p hsa-miR-548s hsa-miR-4786-5p hsa-miR-513a-3p hsa-miR-876-5p hsa-miR-181b-2-3p hsa-miR-6805-5p
hsa-miR-548g-5p hsa-miR-26a-2-3p hsa-miR-4294 hsa-miR-3129-3p hsa-miR-8059 hsa-miR-5680 hsa-miR-3155b hsa-miR-301b-3p hsa-miR-372-3p hsa-miR-4289 hsa-miR-126-5p hsa-miR-4768-5p hsa-miR-5011-5p hsa-miR-4766-5p hsa-miR-374b-5p hsa-miR-4314 hsa-miR-425-5p hsa-miR-3714 hsa-miR-6831-3p hsa-miR-4638-5p hsa-miR-4258 hsa-miR-7-2-3p hsa-miR-1909-5p hsa-miR-4284 hsa-miR-193b-3p
hsa-miR-4661-3p hsa-miR-6771-3p hsa-miR-7849-3p hsa-miR-1253 hsa-miR-1285-3p hsa-miR-4471 hsa-miR-1271-3p hsa-miR-30a-5p hsa-miR-100-5p hsa-miR-6776-3p hsa-miR-200c-3p hsa-miR-455-5p hsa-miR-424-5p hsa-miR-5197-3p hsa-miR-6811-3p hsa-miR-26a-5p hsa-miR-3135b hsa-miR-16-5p hsa-miR-760 hsa-miR-450a-5p hsa-miR-3074-5p hsa-miR-6720-5p hsa-miR-4432 hsa-miR-203b-3p hsa-miR-4789-3p
hsa-miR-548t-3p hsa-miR-548x-5p hsa-miR-6889-3p hsa-miR-208b-5p hsa-miR-3192-5p hsa-miR-758-5p hsa-miR-4784 hsa-miR-520f-3p hsa-miR-455-3p hsa-miR-5571-5p hsa-let-7a-5p hsa-miR-1207-3p hsa-miR-2116-3p hsa-miR-6729-5p hsa-miR-1207-5p hsa-miR-6514-3p hsa-miR-4644 hsa-miR-577 hsa-miR-6511a-3p hsa-miR-6747-3p hsa-miR-6857-3p hsa-miR-4531 hsa-miR-588 hsa-miR-652-5p hsa-miR-4437
hsa-miR-20b-5p hsa-miR-30d-3p hsa-miR-29a-3p hsa-miR-4420 hsa-miR-4273 hsa-miR-6768-5p hsa-miR-587 hsa-miR-128-2-5p hsa-miR-3684 hsa-miR-4795-3p hsa-miR-3678-3p hsa-miR-181a-5p hsa-miR-942-3p hsa-miR-8052 hsa-miR-4666a-3p hsa-miR-6833-3p hsa-miR-4524a-5p hsa-miR-324-5p hsa-miR-4733-5p hsa-miR-3158-5p hsa-miR-106b-3p hsa-miR-6862-3p hsa-miR-6887-5p hsa-miR-1252-3p hsa-miR-203a-3p
hsa-miR-6732-3p hsa-miR-371b-5p hsa-miR-4695-5p hsa-miR-19a-3p hsa-miR-1-3p hsa-miR-330-5p hsa-miR-3185 hsa-miR-1229-3p hsa-miR-5193 hsa-miR-6843-3p hsa-miR-6741-3p hsa-miR-199a-3p hsa-miR-135b-3p hsa-miR-382-5p hsa-miR-4736 hsa-miR-5002-5p hsa-miR-369-3p hsa-miR-4758-3p hsa-miR-21-5p hsa-miR-4731-3p hsa-miR-4724-3p hsa-miR-33b-3p hsa-miR-593-3p hsa-miR-6085 hsa-miR-548ay-3p
hsa-miR-5002-3p hsa-miR-6501-5p hsa-miR-4727-5p hsa-miR-30e-3p hsa-let-7g-3p hsa-miR-5692a hsa-miR-500b-3p hsa-miR-6741-5p hsa-miR-3616-5p hsa-miR-524-5p hsa-miR-5195-5p hsa-miR-548h-3p hsa-miR-6817-5p hsa-miR-30c-5p hsa-miR-7-1-3p hsa-miR-6840-5p hsa-miR-4423-5p hsa-miR-103a-3p hsa-miR-302e hsa-miR-3120-3p hsa-miR-34b-3p hsa-miR-520a-5p hsa-miR-623 hsa-miR-429 hsa-miR-6790-3p
hsa-let-7c-5p hsa-miR-6867-5p hsa-miR-142-5p hsa-miR-6882-3p hsa-miR-504-3p hsa-miR-324-3p hsa-miR-19a-5p hsa-miR-548l hsa-miR-6129 hsa-miR-6858-5p hsa-miR-508-5p hsa-miR-6777-3p hsa-miR-8084 hsa-miR-302d-3p hsa-miR-195-5p hsa-miR-34a-5p hsa-miR-5001-3p hsa-miR-6077 hsa-miR-6131 hsa-miR-550a-5p hsa-miR-6891-5p hsa-miR-15b-5p hsa-miR-331-3p hsa-miR-7152-5p hsa-miR-6124
hsa-miR-5196-3p hsa-miR-4804-3p hsa-miR-875-3p hsa-miR-650 hsa-miR-616-5p hsa-miR-6845-3p hsa-miR-4668-3p hsa-miR-4295 hsa-miR-148a-3p hsa-miR-130b-3p hsa-miR-550a-3-5p hsa-miR-4646-5p hsa-miR-107 hsa-miR-5008-3p hsa-miR-3167 hsa-miR-6807-5p hsa-miR-6855-3p hsa-miR-5689 hsa-miR-4259 hsa-miR-1827 hsa-miR-3133 hsa-miR-7-5p hsa-miR-6859-5p hsa-miR-218-2-3p hsa-miR-128-1-5p
hsa-miR-4724-5p hsa-miR-3666 hsa-miR-4310 hsa-miR-3675-5p hsa-miR-185-5p hsa-miR-583 hsa-miR-3180-5p hsa-miR-193b-5p hsa-miR-619-5p hsa-miR-6715b-3p hsa-miR-548as-3p hsa-miR-6849-3p hsa-miR-3187-5p hsa-miR-4688 hsa-miR-571 hsa-miR-6509-3p hsa-miR-548m hsa-miR-5706 hsa-miR-200b-3p hsa-miR-3173-3p hsa-miR-6881-5p hsa-miR-4676-5p hsa-miR-5688 hsa-miR-6732-5p hsa-miR-423-3p
hsa-miR-2467-3p hsa-miR-4513 hsa-miR-7150 hsa-miR-7158-5p hsa-miR-519b-3p hsa-miR-7113-3p hsa-miR-766-3p hsa-miR-4518 hsa-miR-6083 hsa-miR-99a-5p hsa-miR-302b-3p hsa-miR-3910 hsa-miR-7158-3p hsa-miR-483-5p hsa-miR-4769-3p hsa-miR-1276 hsa-miR-4672 hsa-miR-4435 hsa-miR-320a-3p hsa-miR-935 hsa-miR-221-3p hsa-miR-4716-3p hsa-miR-6721-5p hsa-miR-326 hsa-miR-302c-3p
hsa-miR-548ax hsa-miR-26b-5p hsa-miR-7110-3p hsa-miR-6764-3p hsa-miR-7855-5p hsa-miR-3199 hsa-miR-6838-5p hsa-miR-29a-5p hsa-miR-4666a-5p hsa-miR-3692-3p hsa-miR-6773-5p hsa-miR-548n hsa-miR-4720-3p hsa-miR-6762-5p hsa-miR-6809-3p hsa-miR-548ac hsa-miR-4635 hsa-miR-877-3p hsa-miR-4755-5p hsa-miR-6867-3p hsa-miR-7977 hsa-miR-6724-5p hsa-miR-1292-5p hsa-miR-412-3p hsa-miR-24-3p
hsa-miR-3919 hsa-miR-518c-5p hsa-miR-649 hsa-miR-548bb-3p hsa-miR-4524b-5p hsa-miR-4696 hsa-miR-651-3p hsa-miR-183-5p hsa-miR-4782-5p hsa-miR-3667-3p hsa-miR-3652 hsa-miR-3922-5p hsa-miR-526b-3p hsa-miR-1225-5p hsa-miR-376c-3p hsa-miR-525-5p hsa-miR-519e-3p hsa-miR-7851-3p hsa-miR-1912-3p hsa-miR-30a-3p hsa-miR-499a-3p hsa-miR-6511b-3p hsa-miR-548z hsa-miR-4457 hsa-miR-21-3p
hsa-miR-576-3p hsa-miR-130a-3p hsa-miR-3191-5p hsa-miR-362-3p hsa-miR-2681-5p hsa-miR-4775 hsa-miR-519c-3p hsa-miR-1295b-5p hsa-miR-519d-3p

microRNA set: regulation of mRNA splicing, via spliceosome (GO:0048024)
